Organism: Homo sapiens
Source: miEAA, miRPathDB GO Biological process mature

microRNAs (15):
hsa-miR-127-3p, hsa-miR-19a-3p, hsa-miR-9-5p, hsa-miR-451a, hsa-miR-27a-3p, hsa-miR-29a-3p, hsa-miR-128-3p, hsa-miR-138-5p, hsa-miR-625-3p, hsa-miR-133b, hsa-miR-181a-5p, hsa-miR-30a-3p, hsa-miR-143-3p, hsa-miR-27b-3p, hsa-miR-184

microRNA set: positive regulation of fat cell differentiation
